thoracic neuromere
Drosophila melanogaster, Alliance of Genome Resources curated wild-type expression

Any neuromere (FBbt:00005140) that is part of some thoracic segment (FBbt:00000016).

Identifier: FBbt:00111026
Parent terms: is a neuromere; part of thoracic segment
Child terms with annotated genes: embryonic thoracic neuromere (3); prothoracic neuromere (6); mesothoracic neuromere (5); metathoracic neuromere (9); adult thoracic neuromere (4); larval thoracic neuromere (12)

Genes expressed here (5):
- exd (extradenticle): (pupal stage, immunohistochemistry) PMID:23536569
- ftz-f1 (ftz transcription factor 1): (pharate adult stage P14, immunohistochemistry) PMID:24611773
- hth (homothorax): (pupal stage, immunohistochemistry) PMID:23536569
- Sema1a (Semaphorin 1a): (pupal stage P6, immunohistochemistry) PMID:26926907
- Sema2a (Semaphorin 2a): (pupal stage P6, immunohistochemistry) PMID:26926907

Further genes annotated to more specific terms (21):
- anox (anorexia)
- Antp (Antennapedia)
- AstA (Allatostatin A)
- br (broad)
- CCHa2 (CCHamide-2)
- Con (Connectin)
- Dg (Dystroglycan)
- Dys (Dystrophin)
- fru (fruitless)
- gcm (glial cells missing)
- Gr8a (Gustatory receptor 8a)
- hkb (huckebein)
- mGluR (metabotropic Glutamate Receptor)
- pain (painless)
- shakB (shaking B)
- smid (smallminded)
- Tdc2 (Tyrosine decarboxylase 2)
- Tk (Tachykinin)
- TyrR (Tyramine receptor)
- TyrRII (Tyramine receptor II)
- Ubx (Ultrabithorax)
